Organism: Homo sapiens
Source: Enrichr library ARCHS4 TFs Coexp
Set type: genes whose expression correlates most with the named gene across public RNA-seq samples
Resource: http://amp.pharm.mssm.edu/archs4

Genes (299):
ABCE1, ABCF2, AC009517.2, AC015849.14, AC093107.7, ACTBP1, ACTG1P1, ACTG1P23, ADAT3, ADK, AGA, AGPAT5, ALKBH3, ALYREF, ANKRD37, ARHGAP11A, ASCC3, ATG5, BAG2, BLOC1S4, BTF3, BUB3, BZW1, BZW1P2, C1QBP,
C2orf76, CASP7, CBX3, CCDC59, CCNA2, CCNB1, CCT2, CCT3, CCT4, CCT5, CCT6A, CCT8, CD86, CDC123, CDCA4, CDKN3, CENPN, CEP55, CHEK1, CKS2, CLP1, CMTM8, CNIH1, COX20P1, CPNE7,
CRK, CSE1L, CSNK2B, CSTF2, CTC-448F2.6, CTNNAL1, CYB5B, DAP3, DAZ1, DCAF13, DDX21, DEPDC1, DESI2, DHX15, DHX29, DKC1, DNAJA2, DNAJC21, DSN1, DTL, EBNA1BP2, EEF1E1, EIF2S2, EIF2S2P4, EIF3J,
EIF4A1P7, EIF6, EMC8, ETF1, FAM228A, FAM3C, FEN1, FOXN2, GARS1, GART, GCLM, GHRH, GJD4, GLRX3, GNPNAT1, GPATCH4, GPN1, GPN3, GPR68, GSR, GSTO1, GTPBP4, H2AZ1, HAUS8, HJURP,
HMCES, HMMR, HNRNPF, HSD17B12, HSPA8P16, HSPD1, IKBIP, IL2, IL21, IL3, IL31, IL33R, IL4, IL5, ILF2, INTS13, KCTD9, KIF11, KIF14, KRT18P13, LACTB2, LDHA, LRRC42, LRRC59, LSM3,
LTA, LYAR, LYPLA1, MAGEB2, MALSU1, MANF, MAP7D3, MAPRE1, MCMBP, MCUB, MELK, METAP2, MFSD8, MKRN4P, MMADHC, MPHOSPH6, MROH5, MRPL13, MRPL17, MRPL3, MRPS22, MRPS23, MRPS30, MRTO4, MTFR1,
MTHFD2, MYBL1, NAA15, NAA50, NCR2, NIFK, NIP7, NME1, NME2, NOC3L, NPM1, NPM3, NUDT5, NUP155, NUP37, OGFOD1, OIP5, OLA1, ORC1, ORC5, OSTC, OTULIN, OXNAD1, PA2G4, PARK7,
PBK, PCNA, PDIA6, PDZD11, PHB1, PI4K2B, PLIN3, POLQ, POMP, PPA1, PPA2, PPIA, PPP1R8, PRDX1, PRDX4, PRELID1, PRELID3B, PRR11, PSMA2, PSMA2P3, PSMA3, PSMA5, PSMC1, PSMD12, PSMD14,
PTGES3, PUM3, R3HCC1L, RAB5IF, RAD51C, RAMAC, RAN, RANBP1, RARS1, RBBP8, RBM12, REEP4, RIGI, RMI2, RNASEH1, RP1-228P16.7, RP1-249H1.3, RP11-423H2.1, RP11-535M15.2, RP11-598D12.4, RP11-603K19.1, RP11-671E7.1, RP11-75L1.2, RP4-800G7.3, RP5-1132H15.2,
RPF1, RPL15P18, RPL19P20, RPL22L1, RPL5P26, RPN1, RPS27A, RRAS2, RRM1, RRP1B, RSL1D1, RTRAF, SEC61B, SELENOS, SERP1, SETP17, SIAH1, SLC19A2, SLC25A5, SLC7A11, SMC4, SMUG1, SNAP29, SNRPA1, SNRPC,
SNRPG, SPACDR, SPCS2P4, SRPK1, SSB, SSR3, STK24, SURF2, SUZ12, TAF1B, TAPBP, TARS1, TCEA1, TCF24, TCP1, TDRKH, TEC, THAP3, THAP5P1, TIGAR, TIMM8A, TM2D2, TM7SF3, TMEM101, TMEM126B,
TMEM165, TMEM69, TMPO, TOMM22, TOMM5, TPX2, TRAV1-2, TRBV4-2, TRBV7-3, TRBV7-9, TTC41P, TXNRD1, UAP1, UBA2, UBE2S, UCHL3, UTP11, UTP25, VDAC2, WDR3, YRDC, YTHDC1, ZNF597, ZNF616

Gene set: GTF2E2 human tf ARCHS4 coexpression
